Organism: Xenopus laevis
Source: Gene Ontology annotations
Aspect: biological process
Evidence codes: IEA electronic annotation

Genes annotated directly (1):
- naf1.L: acts upstream of or within, IEA

Further genes annotated to more specific terms (213):
ddx21.L, eif3c.L, eif3i.L, snrpf.S, snrpd1.S, gar1.S, khdc4.L, rcl1.S, rps3a.S, gemin8.L, utp11.L, eif3a.L, luc7l2.S, znf622.L, nhp2.L, rrp15.S, rpf1.L, tbl3.L, tma16.L, sbds.L, clns1a.S, eif3c.S, eif3k.L, eif3i.S, nol11.L,
snrpg.L, eif3h.S, dhx9.L, prpf31.L, rpl7a.S, eif3e.S, gemin2.S, ddx52.S, pes1.S, luc7l3.S, eif3d.S, mrto4.L, luc7l3.L, tfb1m.L, eif3m.S, rbis.S, esf1.L, srsf10.S, nsa2.L, gar1.L, snrpe.L, nol6.L, pin4.L, isy1.L, ddx47.L,
rps3a.L, rrs1.S, pak1ip1.S, fbl.L, clns1a.L, usp39.S, utp25.S, dis3.L, brix1.S, pno1.L, utp25.L, sf3b1.L, cul4a.S, dcaf13.L, snrpg.S, rcl1.L, wdr18.S, utp4.L, heatr1.S, ddx42.L, eif3g.L, utp6.L, emg1.S, ltv1.L, mrm2.S,
mettl17.L, pwp1.S, rbm5.S, utp15.S, rexo4.S, rrs1.L, mphosph10.L, pop7.L, rrp8.S, emg1.L, tarbp2.S, snrpe.S, rpl7a.L, eif2d.S, gemin8.S, sde2.S, utp14a.L, ddx21.S, shq1.L, eif3l.S, eif3m.L, fcf1.S, eif3j.S, rps27.S, snu13.L,
las1l.L, eif3b.L, rps24.L, gemin6.L, eif3h.L, cul4a.L, eif3e.L, rpl35.S, znf622.S, eif3f.S, slx9.L, rrp8.L, nat10.L, clp1.L, ftsj3.L, rpsa.S, nopchap1.L, sdad1.S, noc4l.S, mtg2.L, nsun5.L, yju2.L, sf3b1.S, las1l.S, rexo4.L,
eif3l.L, utp4.S, dimt1.L, pop7.S, nop10.S, rbm5.L, rps8.S, gemin4.L, mettl25b.L, eri1.L, exosc10.L, prmt7.L, nopchap1.S, nol11.S, nup88.S, zcchc4.S, ak6.S, fbl.S, tsr1.L, cinp.S, bop1.S, wdr36.L, rbfa.S, snrpc.S, gtpbp4.L,
noc4l.L, rps6.S, ran.S, tsr3.L, bop1.L, rplp0.S, ybey.L, wdr75.L, eif3g.S, imp3.S, nup88.L, utp18.L, prpf31.S, nob1.S, rrp1b.L, snrpd3.S, cul4b.S, eif6.S, eif6.L, ngdn.L, wdr36.S, imp4.S, rplp0.L, usp39.L, ran.L,
eif3j.L, sbds.S, imp3.L, pes1.L, rpf2.S, brix1.L, utp15.L, ak6.L, eif3a.S, ddx52.L, rpl35.L, ppan.S, drosha.L, rbis.L, tarbp2.L, rrp1b.S, nhp2.S, snrpd3.L, pdcd11.L, wdr12.S, nip7.L, fcf1.L, wdr74.L, bms1.L, eif3k.S,
ppan.L, gemin6.S, gtf3a.L, bud23.L, luc7l.L, luc7l.S, rrp15.L, eif3b.S, krr1.S, strap.L, snu13.S, nop53.L, rpsa.L

GO term: ribonucleoprotein complex biogenesis
A cellular process that results in the biosynthesis of constituent macromolecules, assembly, and arrangement of constituent parts of a complex containing RNA and proteins. Includes the biosynthesis of the constituent RNA and protein molecules, and those macromolecular modifications that are involved in synthesis or assembly of the ribonucleoprotein complex.
Identifier: GO:0022613
Synonyms: ribonucleoprotein complex biogenesis and assembly; RNA-protein complex biogenesis
Parent terms: is a cellular component biogenesis
Child terms with annotated genes: protein-RNA complex assembly (76); ribosome biogenesis (146); ribosomal large subunit biogenesis (22); ribosomal small subunit biogenesis (35)
